microRNA set: DHX57
Species: Homo sapiens
Database: miEAA, NPInter mature

microRNAs (3):
- hsa-miR-125b-5p
- hsa-miR-744-3p
- hsa-miR-877-3p
